progesterone secretion
Canis lupus familiaris, Gene Ontology annotations

The regulated release of progesterone, a steroid hormone, by the corpus luteum of the ovary and by the placenta.

Identifier: GO:0042701
Parent terms: is a cellular process involved in reproduction in multicellular organism; is a ovulation cycle process; is a steroid hormone secretion; part of luteinization
Aspect: biological process
Evidence codes: IEA electronic annotation

Genes annotated directly (1):
- INHBA (inhibin subunit beta A): involved in, IEA
